GO term: aminoacyl-tRNA deacylase activity
Species: Saccharomyces cerevisiae S288C
Database: Gene Ontology annotations
Description: The hydrolysis of an incorrectly aminoacylated tRNA.
Identifier: GO:0002161
Synonyms: aminoacyl-tRNA editing activity
Parent terms: is a carboxylic ester hydrolase activity; is a catalytic activity, acting on a tRNA; is a deacylase activity
Child terms with annotated genes: Ser-tRNA(Ala) deacylase activity (1); D-aminoacyl-tRNA deacylase activity (1); Gly-tRNA(Ala) deacylase activity (1)
Aspect: molecular function
Evidence codes: IBA biological aspect of ancestor; IDA direct assay; IEA electronic annotation; IMP mutant phenotype

Genes annotated directly (3):
- FRS2 (phenylalanine--tRNA ligase subunit alpha): enables, IMP PMID:27226603
- ARC1 (Arc1p): enables, IDA PMID:40274265
- ALA1 (alanine--tRNA ligase): enables, IBA

Genes annotated directly: enables, IEA (7):
NAM2, ISM1, ILS1, VAS1, YHR020W, DTD1, CDC60

Shown not to apply (1):
- YNL040W (putative alanine--tRNA ligase)

Further genes annotated to more specific terms (1):
YNL040W
